# ZNF335 (zinc finger protein 335)

Organism: Homo sapiens
Source: ChEA3 tissue library, pancreas
Content: genes co-expressed with the factor in samples of this tissue

Co-expressed genes (300):
TEPSIN, HGS, KMT2B, LRRC14, TSC2, CEP170B, CLCN7, TAF1C, FAAP100, CPSF1, MAU2, UCKL1, BRF1, PPIL2, DCAF15, ATP13A1, DENND4B, PKD1P6, CACTIN, E4F1, CAPN10, ANAPC2, ZNF276, MIGA2, SIN3B,
DDX51, SNAPC4, ZMIZ2, DHX34, FHOD1, SPPL2B, INTS11, AC093838.4, REXO1, NDOR1, ZNF707, TMEM259, INPPL1, ABCC10, AGAP6, RNF31, AGAP5, PACS2, MTA1, HDAC10, KAT2A, AP5Z1, MAPK8IP3, ZDHHC8, C1orf159,
CENPT, ATXN2L, TRMT2A, RHOT2, PLA2G6, ARHGEF1, CICP14, UBALD1, SH2B1, POLM, SIRT7, PABPC1L, CDK10, DGKQ, TUBGCP6, TRIM11, PILRB, AGAP4, MROH1, LZTR1, XRCC3, MED15, TYK2, NEURL4, SLC8B1,
ANKMY1, CLASRP, WASH2P, RFX1, TRMT1, EDC4, ZBTB48, ARFGAP1, TRABD, XAB2, EML3, BRAT1, TRAPPC14, TSNARE1, WDR90, TOP3B, STK11IP, ULK3, ZNF142, CAPN15, TJAP1, FCHSD1, SBF1, FBXL6, GGA3,
DUS1L, RAB40C, ENGASE, FHIP2B, RGL2, ZFTRAF1, PCED1A, LIME1, ATAD3B, STK36, CLK2, CLCN2, SELENOO, SPRN, ZNF316, PIDD1, FCSK, HDAC7, SGSM2, NPEPL1, MAST2, ARHGAP39, WASH6P, FLYWCH1, INPP5E,
WDR81, ZGPAT, GLI4, ATXN7L2, ATG4B, PRR22, KIFC2, LY6G5B, NUMA1, DNAH1, ZNF513, GDPD5, FAM193B, RP11-274B21.3, SLC26A6, RTEL1-TNFRSF6B, LMF2, STK25, GGA1, SPATA20, DGAT1, NRBP2, LRSAM1, FBXL8, ATG2A,
ANO8, EME2, KLHL17, FRS3, MED24, CCDC57, MAN2C1, FBF1, TAFAZZIN, DOCK6, TCIRG1, MLLT6, ARRDC1, BICRA, FBRS, DGKZ, CYBC1, SCNN1D, MRI1, SLC12A9, SH3GL1P3, HSF1, MNT, TONSL, ZNF692,
SLC29A2, AP1G2, AGER, MTG2, RP11-566K11.2, AKAP17A, RABEP2, VPS9D1, CDK3, POLRMT, TNK2, PLXNB1, RFNG, STK11, ABHD17A, RHBDF2, PRR12, WASH7P, THBS3, RTEL1, NEK8, ARHGAP27, IGHMBP2, SMPD4, PHYKPL,
PPP1R12C, EHMT2, D2HGDH, MAP3K11, TBC1D10B, TRPV1, AFG3L1P, NPIPB5, MAP2K7, JRK, SAMD10, USP21, GRK2, GIGYF1, ANKRD11, TMEM198B, NPIPA1, IDUA, ENTPD6, ADCK5, UNKL, OGFR, NCKAP5L, TBC1D17, FHIP1B,
FASTK, ZSWIM8, CXXC1, RECQL5, FAM156B, ZNF517, TNRC18, ANKS3, PLEKHH3, ZNF598, KLHDC4, PPP1R16A, CUL9, AGAP3, PLXNA3, CSNK1G2, CCHCR1, ACAP3, LCAT, TMC6, TMEM63A, TECPR1, DENND6B, LLGL2, DDX11,
FZR1, CEP164, NECAB3, PKD1, LZTS2, RBCK1, RP11-274B21.4, SLC26A1, NPIPB3, RP11-291L22.9, MZF1, ARHGAP33, MOV10, CHKB, SCRIB, SSH3, ZNF213, AC145212.2, PKD1P1, EXOC3, VARS2, TRPM4, GTF2IP20, PLD2, PNPLA2,
MC1R, TPCN1, ESRP2, CCDC142, AC138969.4, STAT6, PIGQ, TRMT61A, SH3GLB2, UNK, CNKSR1, RP11-514P8.6, SYMPK, RP11-384K6.6, APBB3, NFKB2, DGCR8, SZT2, TMUB2, CROCC, RHPN1, NFATC2IP, CC2D1A, RNF207, GSDMD
